Organism: Homo sapiens
Source: Enrichr library PanglaoDB Augmented 2021
Set type: marker genes of a cell type
Resource: https://panglaodb.se/

Genes (117):
CD52, GIMAP4, CNGB1, RASAL3, MAF, CD2, CCR4, TBX21, ITGB8, LSP1, GIMAP6, TRBC1, TNFRSF18, JAK3, ZAP70, ITGB2, GZMA, TNFRSF1B, GBP2, CYTH4, HLA-E, CD48, TIGIT, ENTPD1, CD6,
ITGAE, JAML, ITGAL, TNFSF8, CD300A, TRAF3IP3, IL2RG, IZUMO1R, HAVCR2, GIMAP5, CCL4, DOK2, GPR171, GBP5, GZMH, CD40LG, IL2RA, HCST, GPR183, TRAT1, PARVG, GZMK, CD3E, TRAC, CD5,
GIMAP1, IKZF2, IL16, SELL, CD4, CYTIP, CTLA4, BIN2, IL1R1, CD3D, PSTPIP1, ALOX5AP, CCR5, SLAMF1, CCR7, SP140, PYHIN1, ARHGAP30, CD84, LRRC32, HLA-F, CD69, PTPRC, IL10, IL2RB,
PRF1, CTSS, P2RY10, TRBV19, KLRB1, CD53, GPR65, TNFRSF4, CD247, CD28, FASLG, SH2D1A, HLA-DPB1, CCL5, SNX20, LTB, LAG3, SLAMF7, FOXP3, ICOS, SASH3, SLA, IL10RA, TAGAP, SELPLG,
TRBV5-1, EVI2B, GIMAP7, CD96, SLAMF6, UBASH3A, SIRPG, GZMB, FOLR1, LCP2, CXCR3, GIMAP8, NT5E, ITK, PLEK, AOAH, GNLY

Set: T Regulatory Cells
